Set: PRESYNAPTIC ACTIVE ZONE CYTOPLASMIC COMPONENT
Species: Homo sapiens
Database: Enrichr library COMPARTMENTS Curated 2025
Set type: proteins located in a subcellular compartment
Resource: https://compartments.jensenlab.org/Search

Genes (11):
BSN, ERC1, ERC2, PCLO, RIMS1, RIMS2, RIMS3, RIMS4, UNC13A, UNC13B, UNC13C
